# Sec61 translocon complex

Organism: Caenorhabditis elegans
Source: Gene Ontology annotations
Aspect: cellular component
Evidence codes: IBA biological aspect of ancestor; IEA electronic annotation; ISS sequence or structural similarity

A translocon complex that contains a core heterotrimer of conserved alpha, beta and gamma subunits, and may contain additional proteins (translocon-associated proteins or TRAPs); in budding yeast the core proteins are Sec61p, Sbh1p, and Sss1p. The Sec61 translocon complex functions in cotranslational and posttranslational translocation events.

Genes annotated directly (3):
- sec-61.G (Protein transport protein Sec61 subunit gamma): part of, ISS PMID:8707849
- sec-61.A (Translocon Sec61/SecY plug domain-containing protein): part of, IBA
- sec-61.B (Protein transport protein Sec61 subunit beta): part of, IEA; IBA

Identifier: GO:0005784
Parent terms: is a translocon complex
